Gene set: HKBMM
Species: Homo sapiens
Database: Enrichr library DepMap CRISPR GeneDependency CellLines 2023
Set type: genes whose CRISPR knockout reduces the fitness of a cancer cell line
Resource: https://depmap.org/

Genes (297):
DHODH, CDH11, OR4C46, MPHOSPH6, ICE2, C19orf25, JUNB, BCAR3, ZNF638, TAX1BP3, ARPC2, NR2C2AP, BRAT1, WDR26, CD2BP2, PTP4A2, H3C11, MDM2, SLC4A7, CNN2, DNAI7, RELA, PMM2, DDA1, RAB10,
SEPSECS, RBM18, EAF1, ZMYM4, LDB1, PALB2, VCL, RBM5, PYURF, SNX32, SPNS1, ALG10B, SINHCAF, CIP2A, IDH3A, ZFX, BBLN, CXCL1, TUSC2, TROAP, USP18, CADM4, TSPAN31, PDZK1, MAP3K21,
TP53BP2, H2BC3, SLC25A38, NSMCE1, SETDB1, CNOT7, MCMBP, CRK, LYSET, YJEFN3, UBE3D, EHMT2, TAF6L, LRRC37A2, TLN1, ATP2C1, DPH1, ZFP36L1, CTXN1, PPARGC1B, RNF2, RTRAF, KDM5B, ELMOD3, NSMCE2,
PLEKHM1, KMT2D, THRAP3, ZNF285, AQP12B, IFITM2, UXS1, HEATR5B, NCOA4, KIAA1143, IPO5, OR6C6, C3orf38, DOCK5, RBSN, AMY2A, RRP36, PRRC2A, STAMBP, ORC3, UBE2H, TEAD3, HSBP1, CYP27B1, TDG,
ATXN10, OLFML3, WWTR1, SSBP3, LCE1B, DNLZ, CACNB3, NPEPPS, UFL1, XRCC1, SWT1, UAP1, PSMG1, ADAT3, DOLK, TPRKB, NCKAP1, RB1CC1, OTUD5, XRCC4, ZNF593, MT2A, SLC7A5, UQCRQ, ANKRD49,
TRMT1L, ATMIN, MSL1, FOXO3B, ISYNA1, HAPSTR1, FPGS, TIPRL, CDK6, CARM1, TSC22D2, FERMT2, MARK2, SLC20A1, CAD, HSF1, MBTD1, PTTG1, MAPK14, ZNF217, LGALS9B, GOLGA8N, PCGF2, CHMP1A, INHBE,
UTP14A, ARF1, FANCE, DPM2, UBIAD1, EEFSEC, EED, KNTC1, SPCS1, PKN2, SMS, VPS45, PRCC, MEMO1, FAAP20, RNF41, CCDC144A, ITGB5, NUTM2A, VTI1B, GPAT2, MED7, HNRNPA1L2, ATXN7L3, RMI2,
RHPN1, DIDO1, CISD3, ZNF281, UBA5, LIAS, BRD2, KLF16, COASY, RCOR1, XRCC2, RHOA, OR1E2, PTBP1, SCYL1, ZC3H10, EHBP1L1, ARHGAP11A, LAX1, ACTR5, MED19, TMSB10, KGD4, YPEL1, PTK2,
FIS1, MAEA, KRTAP5-1, SEPHS2, PCNX3, HLX, DDN, LRRC37B, KRAS, ADAM11, MINDY2, RPL41, POLR1G, NME2, TKT, TAF5L, RIC8A, IMMT, SUZ12, PABIR1, MTIF2, SMARCC1, IPPK, PDCL3, ALDOC,
GP1BB, CAND1, PTP4A1, TSEN34, PDCD6, MYRF, RSAD1, GTF3C6, UMPS, BAP1, KRTCAP2, SMYD5, AGAP9, MRE11, UBE2V1, BRI3, LAGE3, IMPDH2, PCNP, AKR7A3, SLC25A5, GJA3, TUBB4B, MAPK1, NASP,
TAF1D, ELMO2, DPH2, WDR73, PRKAG1, RPIA, AHCYL1, GCN1, TSC2, RANBP1, MSN, BRK1, FOSL1, ATP5MC2, VPS16, COXFA4, SLC3A2, ILK, C1D, FBXL6, C9orf78, ELF3, PTPN1, GOLGA6D, ITGAV,
UBR5, GPIHBP1, PDGFRA, HUS1, DPM3, PDCD5, POGZ, COIL, FRG2C, POLQ, INTS14, UFM1, VOPP1, MIX23, CA5A, CDC42SE1, MALL, HEMK2, H3-3B, GATAD2A, NDUFA13, IGLON5
